Organism: Homo sapiens
Source: DISEASES (Jensen lab), knowledge channel; confidence from 1 to 5

Genes annotated directly: confidence 5, MedlinePlus (14):
- CBX2 (chromobox 2)
- DHH (desert hedgehog signaling molecule)
- DHX37 (DEAH-box helicase 37)
- DMRT1 (doublesex and mab-3 related transcription factor 1)
- FTHL17 (ferritin heavy chain like 17)
- MAP3K1 (mitogen-activated protein kinase kinase kinase 1)
- NR0B1 (nuclear receptor subfamily 0 group B member 1)
- NR5A1 (nuclear receptor subfamily 5 group A member 1)
- SHOX (SHOX homeobox)
- SOX3 (SRY-box transcription factor 3)
- SOX9 (SRY-box transcription factor 9)
- SRY (sex determining region Y)
- WT1 (WT1 transcription factor)
- ZFPM2 (zinc finger protein, FOG family member 2)

Term: ICD10:Q991
